Organism: Homo sapiens
Source: ChEA3 tissue library, upper GI
Content: genes co-expressed with the factor in samples of this tissue

Co-expressed genes (300):
VAX2, POTEF, CCT6A, HMX1, NEK2P4, AL021546.6, SLC9A3P2, HOXD11, HNRNPA3P12, GJA3, XRCC6P2, ULBP3, RP11-244F12.1, RP11-989E6.13, SSTR5, TEX19, CCT5, RP11-146E13.5, CCT5P2, KRT9, SNRPFP1, SSU72L2, MCM7, IQCJ-SCHIP1, YBX1P2,
ANXA2P1, KLK14, YWHAZP2, EIF5A, COL17A1, KRT74, SLC3A2, TLX1, YWHAG, FSCN1, SLC7A5, PKM, SSU72L5, ACTBP1, RP11-262H14.5, ACTL8, HOXC10, CDH3, RP11-447H19.1, HNRNPA1P8, HMGA1P1, FOXM1, TSSK6, SCDP1, TIGD3,
XRCC6P5, MYBL2, KRT8P14, SCD, FAM53A, GAPDHP58, YWHAZP4, HSPD1P5, C1QL4, PAX7, NUCLEOLIN, PDIA3, GAPDHP38, NECAB2, GAPDH, PKMP5, GAPDHP69, RANP6, ACTBP2, GEMIN8P4, UBQLN4P1, ACTG1P11, ACTG1P2, PSME2P2, VAV2,
KRT8P13, ENO1, GAPDHP21, KRT8P18, AC097711.1, TSSK5P, LHX3, SLC25A5P5, EIF4A1P7, RP11-61N20.3, PLK1, CAV1, RP11-630I5.1, HSPD1, RPL7AP58, VOPP1, SRP9P1, ALX4, GAPDHP65, RP5-961K14.1, EEF1A1P16, PRPS1P2, FIBCD1, YBX1, RP11-603B24.2,
OR2AG2, AHCY, EGFR, RP11-500M8.7, PRNP, NRG1, KRT8P48, HNRNPA3P10, PFN1, CHCHD2P8, ABHD17AP4, LMNB1, EIF4H, HOXD12, CHCHD2P2, SAPCD2, EMX1, HOXC13, CSE1L, RP11-815J4.7, CDC25B, EIF4A1P10, NSUN2, RP11-540B6.2, SETP14,
MATN3, CTD-2033A16.2, KLK9, RANGAP1, DUSP5P1, WNT3A, AJUBA, CTD-2313D3.1, IRAK1, SNX5P1, ACTG1P19, ANXA2P3, UCN2, XRCC6, POTEKP, PSPHP1, SENP3-EIF4A1, ALG1L6P, EIF5AP4, ACTG1P15, HDGF, TUBB2BP1, ITGA6, MTX1LP, HSPE1P3,
RANP1, KPNA2, CHCHD2, HOXC9, ACTBP8, SH2D2A, SUMF2, RP11-69M1.3, GOT2, FAM201B, POM121, INHA, PADI3, KRT8P7, KCNJ5-AS1, EIF3B, ESPNL, POLD2P1, RP4-641G12.4, PPIAP9, CRYBB2, NOLC1, CCT3, HSPE1-MOB4, EN1,
HNRNPA1P26, HNRNPA3P1, MTSS2, EEF1A1P26, KRT17P3, SPANXC, RPL8, WNT7B, ARTN, AC018641.7, RPN2, ZNF572, CGB5, RPL4P1, RP11-343C2.11, NOP2, HNRNPKP1, FERMT1, HSP90AB1, GAPDHP29, DNAJA1P3, PXN, GPC1, RP11-571M6.15, KLK6,
LDHA, CTC-512J14.7, TPD52L2, RPSAP76, RP11-5P18.10, OXCT2, TIMCCP1, NUP210, RP11-9L18.2, HMGA1P8, RP11-216L13.21, SNRPB, HK2P1, BNC1, UTP4, LPCAT1, SPANXA1, SPANXA2, SHMT2, RPL13P, RBMXP2, G6PD, EEF1A1P2, DARS2, KRT8P20,
HNRNPA1P28, SETSIP, AC005336.4, HTR6, TUBB4B, RFWD3, RP4-734P14.4, MSN, LY6E, ACTB, ELF4, ANLN, BNIP3P11, TPX2, RP11-274B21.4, TPI1P2, MYOF, TVP23C-CDRT4, CCDC187, HSPA8P7, RP11-193H5.2, CGB8, MCM4, CEP55, AC090945.1,
FASN, SLC25A5, PSAT1, RP11-104D3.2, ACTG1P1, GNRHR2P1, GART, YWHAZ, CTD-2135J3.4, DDX21, GARS1, RP11-834C11.12, TPM3, PSPH, PCNA, EIF4A1P5, KRT8P8, PCNPP1, NUP188, PPAN-P2RY11, RCC2, KREMEN2, KRT18P28, SUPT16H, CS,
RP11-488L18.1, EEF1A1P42, DHX9P1, RP11-134K13.2, RPS2P5, NDC1, LMNA, NONO, ARF3, XPOT, NCAPD2, MMP14, AEN, UBE2SP1, GAPDHP67, ZNF488, VSTM5, HOXD9, AC139143.2, ANKRD63, ISG15, TOMM34, STK24P1, MARS1, SLC16A1

Transcription factor: HOXD13 (homeobox D13)
